GO term: presynaptic cytosol
Species: Macaca mulatta
Database: Gene Ontology annotations
Description: The region of the cytosol consisting of all cytosol that is part of the presynapse.
Identifier: GO:0099523
Parent terms: is a cytosol; part of presynapse
Aspect: cellular component
Evidence codes: IBA biological aspect of ancestor; IEA electronic annotation

Genes annotated directly (2):
- ANKS1B (ankyrin repeat and sterile alpha motif domain containing 1B): is active in, IBA
- C9orf72 (C9orf72-SMCR8 complex subunit): is active in, IBA; IEA

Genes annotated directly: is active in, IEA (16):
SENP1, LRRK2, SENP5, CALM3, PRKCG, PNKD, TRIM72, USP14, SH3GL2, PRKCB, HTT, ARL6IP5, SENP7, CTBP2, FBXO45, PIAS1
